Gene list: PMC5652707-oncotarget-08-76305-s003.xlsx-Sheet1-FOXM1 FOXM1
Species: Homo sapiens
Database: Enrichr library Rummagene transcription factors
Study: PMC5652707
Set type: gene sets mined from supplementary tables of open-access papers
Resource: https://rummagene.com/

Genes (11):
- TAOK3 (TAO kinase 3)
- CDC25B (cell division cycle 25B)
- CORO1C (coronin 1C)
- VPS25 (vacuolar protein sorting 25 homolog)
- CKS2 (CDC28 protein kinase regulatory subunit 2)
- WNT10B (Wnt family member 10B)
- DCTN3 (dynactin subunit 3)
- TMEM79 (transmembrane protein 79)
- CDC7 (cell division cycle 7)
- ATR (ATR checkpoint kinase)
- NBN (nibrin)
